Organism: Homo sapiens
Source: CellMarker 2.0
Tissue: Laryngeal squamous epithelium
Condition: normal

Marker genes (1):
- P75: experiment (PMID 22201277)

Cell type: Epithelial stem cell, Laryngeal squamous epithelium
Cell Ontology: CL:0000034
Papers: Biological and clinical significance of p75NTR expression in laryngeal squamous epithelia and laryngocarcinoma. Acta oto-laryngologica 2011 (PMID 22201277)
